# steroid hormone receptor signaling pathway

Organism: Danio rerio
Source: Gene Ontology annotations
Aspect: biological process
Evidence codes: IBA biological aspect of ancestor; IDA direct assay; IEA electronic annotation; ISS sequence or structural similarity

The series of molecular signals mediated by a steroid hormone binding to a receptor.

Genes annotated directly (4):
- esr1 (estrogen receptor 1): involved in, IEA
- paqr7b (progestin and adipoQ receptor family member VII, b): involved in, IDA PMID:16899559
- abhd2b (abhydrolase domain containing 2, acylglycerol lipase b): involved in, ISS; IBA
- abhd2a (abhydrolase domain containing 2, acylglycerol lipase a): involved in, ISS; IBA

Further genes annotated to more specific terms (18):
esr2a, esr2b, esrra, esrrb, esrrga, esrrgb, gper1, hnf4g, nr1i2, paqr7a, rwdd1, rxraa, rxrab, rxrba, rxrbb, rxrga, rxrgb, src

Identifier: GO:0043401
Synonyms: steroid hormone mediated signalling; steroid hormone-mediated signaling pathway
Parent terms: is a hormone-mediated signaling pathway; part of cellular response to steroid hormone stimulus
Child terms with annotated genes: nuclear receptor-mediated steroid hormone signaling pathway (22)
